# HLF (HLF transcription factor, PAR bZIP family member)

Organism: Homo sapiens
Source: ChEA3 tissue library, brain
Content: genes co-expressed with the factor in samples of this tissue

Co-expressed genes (300):
NAPB, CHN1, AK5, VSNL1, ZNF365, SYN2, GABRA1, SV2B, GABRB2, KCNA2, KCNC2, IPCEF1, HPCAL4, SNAP25, DLGAP1, PPP3R1, KCNQ5, CAMK2A, SERPINI1, ATP2B2, C1orf115, GABRG2, OPCML, PPP2R2C, GABARAPL1,
GLS, GDA, REPS2, SLC60A1, PRKCB, CADM2, IDS, NEGR1, UNC13A, DIRAS2, GAS7, PREPL, SORL1, FRMPD4, DNAJC6, VXN, CALM1, TMOD2, MYRIP, RGS4, PPP1R16B, SCN2A, NAP1L2, NECAB1, SPARCL1,
GRIN2A, YWHAH, PRKCE, ITPR1, PRKACB, RBFOX1, RGS7BP, RXFP1, SCN2B, RASGRF1, PI4KA, PRNP, PHF24, KIAA0513, CREG2, PDE2A, RAPGEF4, NSF, KCNH1, C11orf87, MEF2C, CRACDL, KCNJ9, SLC24A2, PEX5L,
NR3C2, MAP1A, NGEF, HTR5A, SNAP91, BRINP2, DNM3, CNTN1, HCN1, THRB, CBLN2, SYP, RAB6B, CALM3, KCNMA1, ADAM22, SLC4A10, SULT4A1, KIF5A, SYT1, KRT222, DOCK3, RAB11FIP4, MTURN, RTN3,
SIRPA, PAK1, SLC6A17, SLC6A1, FRRS1L, MBNL2, HSPA12A, RGS7, YWHAG, GRM5, RIMS3, KCNK1, MYO5A, PSD3, OLFM1, NCS1, GPRASP1, RAP1GAP2, PTER, TESPA1, LONRF2, SOWAHA, ST8SIA3, SVOP, DDN,
CLSTN1, PTPRT, COBL, ATP2B3, PITPNM3, NRN1, NALCN, ERICH3, PACSIN1, MOAP1, RPH3A, SH3GL2, RAPGEF5, KCNS2, BCL2L2, SLC12A5, SNPH, RASGEF1A, PPP3CB, DLG2, TPPP, VSTM2A, HIVEP2, GRAMD1B, CAMKK1,
ACSL6, GUCY1B1, ATP9A, C1QL3, CPE, CPLX2, KCNAB2, CRYM, IGIP, PCDHGC5, KIAA1549L, ARHGEF9, SCN8A, GABBR1, KBTBD11, STXBP5L, STXBP5, ADCY1, PNMA2, ARFGEF3, JPH4, KLF9, GABRG1, NR1D2, RCAN2,
PTK2B, FBXO41, DNM1, CAMK1D, KIF5C, PIK3R1, ARHGAP20, JAKMIP1, PLPPR4, ARHGAP26, BSN, EFR3A, DLG4, TRHDE, NRXN1, CLCN4, NPTN, NPTXR, AGAP2, RUNDC3A, SGTB, JPH3, EPS15, RNF11, AKAP11,
CNTNAP1, NDRG4, STX1B, SYNGR1, TLCD4, SPTBN2, SYNPO, MRTFB, CNKSR2, VIPR1, LRTM2, ABR, LMO3, GLT1D1, KCTD16, DIRAS1, MAP3K5, RAP1GAP, NLK, NCDN, LYNX1, SLC7A14, SPTBN1, ATP2A2, SEPTIN5,
CACNG3, GPR179, OSBPL1A, SLC6A7, PNMA8B, CYRIA, MICU3, SERINC1, ATP1A1, PDZD2, AJAP1, IQSEC1, LMO4, SYT11, KCNB1, JADE2, ARF3, C1orf216, CHIC1, SYT7, PHYHIP, CCDC85A, GFOD1, TNR, SLC17A7,
SHC3, DGKZ, CBLN4, CBX7, ASTN1, CACNA1I, ADGRF5, FAIM2, HPCA, BRINP1, HS6ST3, SMIM43, GABRA2, DOCK9, TSPOAP1, AMIGO1, SGIP1, ARNT2, TACC1, DMTN, NDFIP1, OGDHL, EPHB6, OXR1, IQSEC2,
KNDC1, MEF2D, SUSD4, RP5-1187M17.10, CPEB3, NMNAT2, LANCL1, NPTX1, GABBR2, SERTM1, PLCB1, ATP6V1C1, ATP1A2, GPR158, UNC13C, CNNM1, SPRYD3, CMTM4, STX1A, OMG, ATP6V1G2, PPP3CA, PPM1H, ATP6V0A1, FBXW7
